Organism: Homo sapiens
Source: MSigDB 2026.2.Hs, GO biological process

Members (196):
ACKR5, ADAM10, ADAM17, ADIPOQ, AGPAT1, AGPAT2, ANXA4, APOA1, ARG1, AXL, BIRC7, BIRC8, C1QTNF4, CACTIN, CARD16, CARD8, CASP1, CASP4, CASP8, CCDC3, CCL5, CD24, CD300LF, CD40, CD74,
CD83, CDC37, CDK5R1, CNOT7, CPNE1, CSF1, CXCR4, CYLD, DCST1, DHX9, DICER1, DNAJA3, EDN1, EIF4E2, EZR, F2RL1, FADD, GAS6, GFI1, GIGYF2, GPS2, GSTP1, H2BC11, HIF1A, HIPK1,
HSPA1A, HSPA1B, IFIH1, IKBKB, IKBKE, IL11, IL11RA, IL1A, IL1B, IL1R1, IL1R2, IL1RAP, IL1RN, IL36RN, IL6, IL6ST, IL7, IRAK1, IRAK2, IRAK3, IRGM, ISG15, KLF4, LAPTM5, LRRC70,
MAP2K5, MAPK7, MAPKAPK2, MAVS, METTL3, MIB2, MIR101-1, MIR1246, MIR125A, MIR125B1, MIR130A, MIR135A1, MIR138-1, MIR146A, MIR152, MIR20A, MIR21, MIR24-1, MIR26A1, MIR27A, MIR27B, MIR29B1, MIR520C, MIR98, MIR99A,
MIRLET7A1, MIRLET7C, MIRLET7E, MMP12, MMP8, MUL1, NAIP, NLRC5, NLRP2B, NLRP6, NOL3, NR1H2, NR1H3, NR1H4, NRDC, OAS1, OAS3, OTOP1, OTUD4, OTULIN, PADI2, PALM3, PARP14, PARP9, PELI3,
PPARG, PPP2CB, PRKN, PTPN1, PTPN11, PTPN2, PTPN6, PTPRC, PXDN, PYCARD, PYDC1, PYDC2, RBM47, RFFL, RIGI, RIPK1, RNF113A, RNF185, RNF220, ROBO1, SAMHD1, SH2B3, SHARPIN, SIGIRR, SLIT2,
SLIT3, SMIM30, SORL1, SPATA2, SPHK1, SPPL2A, SPPL2B, STAP1, STAT2, STING1, SYK, TAF9, TAX1BP1, TBK1, TICAM2, TLE5, TLR2, TLR4, TMC8, TNFAIP3, TRAF2, TRAIP, TREM2, TRIM27, TRIM32,
TRIM41, TRIM44, TRIM56, TRIM6, TSLP, TTLL12, TXK, UBE2K, ULK1, USP18, USP25, USP27X, USP29, USP7, VRK2, WNT5A, XIAP, YTHDF2, YTHDF3, ZBP1, ZNF675

Set: GOBP_REGULATION_OF_RESPONSE_TO_CYTOKINE_STIMULUS
regulation of response to cytokine stimulus
Exact source: GO:0060759
